Organism: Mus musculus
Source: Alliance of Genome Resources disease annotations
Evidence codes: IEA electronic annotation

Associated genes (1):
- Cyld (CYLD lysine 63 deubiquitinase): implicated via orthology, IEA based on CYLD (Hsa)

Disease: multiple familial trichoepithelioma 1
A facial dermatosis that has material basis in heterozygous mutation in the CYLD gene on chromosome 16q12.
Identifier: DOID:0061187
Synonyms: Brooke-Fordyce trichoepitheliomas; EAC; epithelioma adenoides cysticum of Brooke; hereditary multiple benign cystic epithelioma; MFT1
Parent terms: is a autosomal dominant disease; is a facial dermatosis
